Curated Gene Ontology annotations of one organism
Evidence codes: ISS sequence or structural similarity

mitochondrial inner membrane (cellular component, GO:0005743)
- MT-CYB (Cytochrome b): located in, ISS

Organism: Xerospermophilus perotensis
